# Positive Regulation of DNA Metabolic Process (GO:0051054)

Organism: Homo sapiens
Source: Enrichr library GO Biological Process 2026
Set type: genes annotated to a Gene Ontology biological process
Resource: http://www.geneontology.org/

Genes (93):
- ABRAXAS1 (abraxas 1, BRCA1 A complex subunit)
- ACD (ACD shelterin complex subunit and telomerase recruitment factor)
- ANKRD31 (ankyrin repeat domain 31)
- ATAD5 (ATPase family AAA domain containing 5)
- ATRX (ATRX chromatin remodeler)
- AURKB (aurora kinase B)
- BABAM1 (BRISC and BRCA1 A complex member 1)
- BABAM2 (BRISC and BRCA1 A complex member 2)
- BAZ1A (bromodomain adjacent to zinc finger domain 1A)
- BRCA1 (BRCA1 DNA repair associated)
- BRCC3 (BRCA1/BRCA2-containing complex subunit 3)
- BRPF3 (bromodomain and PHD finger containing 3)
- CCDC117 (coiled-coil domain containing 117)
- CDC25A (cell division cycle 25A)
- CDK2 (cyclin dependent kinase 2)
- CDKN1A (cyclin dependent kinase inhibitor 1A)
- CDKN1B (cyclin dependent kinase inhibitor 1B)
- CDT1 (chromatin licensing and DNA replication factor 1)
- CEBPG (CCAAT enhancer binding protein gamma)
- CTC1 (CST telomere replication complex component 1)
- DHX36 (DEAH-box helicase 36)
- DHX9 (DExH-box helicase 9)
- DNA2 (DNA replication helicase/nuclease 2)
- EGFR (epidermal growth factor receptor)
- ERCC6 (ERCC excision repair 6, chromatin remodeling factor)
- ERCC8 (ERCC excision repair 8, CSA ubiquitin ligase complex subunit)
- EREG (epiregulin)
- EYA1 (EYA transcriptional coactivator and phosphatase 1)
- EYA2 (EYA transcriptional coactivator and phosphatase 2)
- EYA3 (EYA transcriptional coactivator and phosphatase 3)
- EYA4 (EYA transcriptional coactivator and phosphatase 4)
- FAF1 (Fas associated factor 1)
- FGF10 (fibroblast growth factor 10)
- FGF2 (fibroblast growth factor 2)
- FGFR4 (fibroblast growth factor receptor 4)
- GLI1 (GLI family zinc finger 1)
- GLI2 (GLI family zinc finger 2)
- GNL3 (G protein nucleolar 3)
- H2AX (H2A.X variant histone)
- HGF (hepatocyte growth factor)
- KAT7 (lysine acetyltransferase 7)
- KLF4 (KLF transcription factor 4)
- MAP2K7 (mitogen-activated protein kinase kinase 7)
- MAP3K4 (mitogen-activated protein kinase kinase kinase 4)
- MAPK1 (mitogen-activated protein kinase 1)
- MAPK15 (mitogen-activated protein kinase 15)
- MAPK3 (mitogen-activated protein kinase 3)
- MAPKAPK5 (MAPK activated protein kinase 5)
- MRE11 (MRE11 double strand break repair nuclease)
- MYC (MYC proto-oncogene, bHLH transcription factor)
- NBN (nibrin)
- NEK2 (NIMA related kinase 2)
- NEK7 (NIMA related kinase 7)
- NPAS2 (neuronal PAS domain protein 2)
- NVL (nuclear VCP like)
- PCNA (proliferating cell nuclear antigen)
- PDGFB (platelet derived growth factor subunit B)
- PDGFRB (platelet derived growth factor receptor beta)
- PKIB (cAMP-dependent protein kinase inhibitor beta)
- PML (PML nuclear body scaffold)
- PNKP (polynucleotide kinase 3'-phosphatase)
- POT1 (protection of telomeres 1)
- PPP1R10 (protein phosphatase 1 regulatory subunit 10)
- PRKCD (protein kinase C delta)
- PRKCQ (protein kinase C theta)
- PRKD2 (protein kinase D2)
- PTK6 (protein tyrosine kinase 6)
- RAD50 (RAD50 double strand break repair protein)
- RNF168 (ring finger protein 168)
- RNF8 (ring finger protein 8)
- RPS3 (ribosomal protein S3)
- RTEL1 (regulator of telomere elongation helicase 1)
- SIRT1 (sirtuin 1)
- SIRT6 (sirtuin 6)
- SLX4 (SLX4 structure-specific endonuclease subunit)
- SMARCA5 (SNF2 related chromatin remodeling ATPase 5)
- SMCHD1 (structural maintenance of chromosomes flexible hinge domain containing 1)
- SMOC2 (SPARC related modular calcium binding 2)
- STN1 (STN1 subunit of CST complex)
- TERF1 (telomeric repeat binding factor 1)
- TERF2 (telomeric repeat binding factor 2)
- TERF2IP (TERF2 interacting protein)
- TIGAR (TP53 induced glycolysis regulatory phosphatase)
- TINF2 (TERF1 interacting nuclear factor 2)
- TMEM161A (transmembrane protein 161A)
- TRIM28 (tripartite motif containing 28)
- UBE2N (ubiquitin conjugating enzyme E2 N)
- UIMC1 (ubiquitin interaction motif containing 1)
- VEGFA (vascular endothelial growth factor A)
- WEE1 (WEE1 G2 checkpoint kinase)
- WRAP53 (WD repeat containing antisense to TP53)
- WRN (WRN RecQ like helicase)
- ZCWPW1 (zinc finger CW-type and PWWP domain containing 1)
